GO term: negative regulation of release of sequestered calcium ion into cytosol
Species: Gallus gallus
Database: Gene Ontology annotations
Description: Any process that stops, prevents, or reduces the frequency, rate or extent of the release into the cytosolic compartment of calcium ions sequestered in the endoplasmic reticulum or mitochondria.
Identifier: GO:0051280
Synonyms: down regulation of release of sequestered calcium ion into cytosol; down-regulation of release of sequestered calcium ion into cytosol; downregulation of release of sequestered calcium ion into cytosol; negative regulation of cytosolic release of sequestered calcium ion (Ca2+); negative regulation of cytosolic release of stored calcium ion (Ca2+); negative regulation of release of stored calcium ion (Ca2+) into cytosol
Parent terms: is a regulation of release of sequestered calcium ion into cytosol; is a negative regulation of calcium ion transmembrane transport
Regulates: negatively regulates release of sequestered calcium ion into cytosol
Aspect: biological process
Evidence codes: IEA electronic annotation

Genes annotated directly (1):
- GSTO2 (glutathione S-transferase omega 2): involved in, IEA
